GO term: positive regulation of membrane tubulation
Species: Arabidopsis thaliana
Database: Gene Ontology annotations
Description: Any process that activates or increases the frequency, rate or extent of membrane tubulation.
Identifier: GO:1903527
Synonyms: positive regulation of plasma membrane tubulation; up regulation of membrane tubulation; up regulation of plasma membrane tubulation; up-regulation of membrane tubulation; up-regulation of plasma membrane tubulation; upregulation of membrane tubulation
Parent terms: is a positive regulation of cellular component organization; is a regulation of membrane tubulation
Regulates: positively regulates plasma membrane tubulation
Aspect: biological process
Evidence codes: IMP mutant phenotype

Genes annotated directly (1):
- AT4G34660 (SH3 domain-containing protein): involved in, IMP PMID:28584166
